Organism: Homo sapiens
Source: Alliance of Genome Resources disease annotations
Evidence codes: IAGP association of genotype and phenotype

Associated genes (1):
- CNTNAP1 (contactin associated protein 1): implicated, IAGP

Disease: lethal congenital contracture syndrome 7
A lethal congenital contracture syndrome characterized by congenital distal joint contractures, polyhydramnios, reduced fetal movements, and severe motor paralysis leading to death early in the neonatal period that has material basis in homozygous mutation in the CNTNAP1 gene on chromosome 17q21.
Identifier: DOID:0061263
Synonyms: LCCS7
Parent terms: is a lethal congenital contracture syndrome
